intracellular glutamate homeostasis (GO:0090461)
Mus musculus, miEAA, GO Annotations indirect mature

microRNAs (42):
mmu-miR-1195, mmu-miR-876-5p, mmu-miR-743b-3p, mmu-miR-10a-5p, mmu-miR-124-3p, mmu-miR-466d-3p, mmu-miR-362-3p, mmu-miR-706, mmu-miR-297b-3p, mmu-miR-466l-3p, mmu-miR-5135, mmu-miR-30e-5p, mmu-miR-466i-3p, mmu-miR-339-5p, mmu-miR-298-5p, mmu-miR-511-3p, mmu-miR-669m-3p, mmu-miR-709, mmu-miR-410-3p, mmu-miR-26a-5p, mmu-miR-1199-5p, mmu-miR-344d-3p, mmu-miR-342-3p, mmu-miR-377-3p, mmu-miR-425-5p,
mmu-miR-329-3p, mmu-miR-760-5p, mmu-miR-467g, mmu-miR-3089-5p, mmu-miR-466e-3p, mmu-miR-1264-3p, mmu-miR-340-5p, mmu-miR-344e-3p, mmu-miR-466a-3p, mmu-miR-10b-5p, mmu-miR-743a-3p, mmu-miR-9-5p, mmu-miR-301b-3p, mmu-miR-149-5p, mmu-miR-181a-5p, mmu-let-7b-5p, mmu-miR-466n-3p
